# fetal akinesia deformation sequence syndrome 3

Organism: Rattus norvegicus
Source: Rat Genome Database disease ontology annotations
Evidence codes: ISO sequence orthology

A fetal akinesia deformation sequence that has material basis in homozygous or compound heterozygous mutation in the DOK7 gene on chromosome 4p16.3.

Genes annotated directly (2):
- Dock7 (dedicator of cytokinesis 7): ISO from ClinVar PMID:25741868
- Dok7 (docking protein 7): ISO from OMIM; ISO from ClinVar PMID:16794080

Identifier: DOID:0111376
Synonyms: FADS3; fetal akinesia deformation sequence 3
Parent terms: is a autosomal recessive disease; is a fetal akinesia deformation sequence syndrome
